# glomerular endothelium fenestra

Organism: Mus musculus
Source: Gene Ontology annotations
Aspect: cellular component
Evidence codes: ISO sequence orthology; ISS sequence or structural similarity

A large plasma membrane-lined circular pore that perforates the flattened glomerular endothelium and, unlike those of other fenestrated capillaries, is not spanned by diaphragms; the density and size of glomerular fenestrae account, at least in part, for the high permeability of the glomerular capillary wall to water and small solutes.

Genes annotated directly (1):
- Cd34 (CD34 antigen): part of, ISS; ISO

Identifier: GO:0036053
Synonyms: GEnC fenestration; glomerular endothelial cell fenestration
Parent terms: is a pore complex
